# Na/K/Cl co-transporter superfamily

Organism: Homo sapiens
Source: Harmonizome dataset InterPro Predicted Protein Domain Annotations
Set type: protein domain
Association: protein-protein domain associations by sequence similarity to domain signatures
Measurement: association by computational motif search

Genes (7):
- SLC12A2 (solute carrier family 12 member 2)
- SLC12A7 (solute carrier family 12 member 7)
- SLC12A3 (solute carrier family 12 member 3)
- SLC12A4 (solute carrier family 12 member 4)
- SLC12A6 (solute carrier family 12 member 6)
- SLC12A5 (solute carrier family 12 member 5)
- SLC12A1 (solute carrier family 12 member 1)

Link: https://www.ebi.ac.uk/interpro/entry/IPR004842
